Immune cell, Blood, Non-small Cell Lung Cancer
Mus musculus, CellMarker 2.0

Cell Ontology: CL:0000738
Papers: Tumorigenic circulating tumor cells from xenograft mouse models of non-metastatic NSCLC patients reveal distinct single cell heterogeneity and drug responses. Molecular cancer 2022 (PMID 35279152)
Tissue: Blood
Condition: Non-small Cell Lung Cancer

Marker genes (15):
- Cd74 (CD74 antigen (invariant polypeptide of major histocompatibility complex, class II antigen-associated)): experiment (PMID 35279152)
- Cd3d (CD3 antigen, delta polypeptide): experiment (PMID 35279152)
- Ighm (immunoglobulin heavy constant mu): experiment (PMID 35279152)
- Dock2 (dedicator of cyto-kinesis 2): experiment (PMID 35279152)
- Igkc (immunoglobulin kappa constant): experiment (PMID 35279152)
- Ccr7 (C-C motif chemokine receptor 7): experiment (PMID 35279152)
- HLA-DRB1: experiment (PMID 35279152)
- Irf4 (interferon regulatory factor 4): experiment (PMID 35279152)
- Cd3e (CD3 antigen, epsilon polypeptide): experiment (PMID 35279152)
- Kynu (kynureninase): experiment (PMID 35279152)
- Irf8 (interferon regulatory factor 8): experiment (PMID 35279152)
- Cd79a (CD79A antigen (immunoglobulin-associated alpha)): experiment (PMID 35279152)
- Cd83 (CD83 antigen): experiment (PMID 35279152)
- Cd3g (CD3 antigen, gamma polypeptide): experiment (PMID 35279152)
- Ms4a1 (membrane-spanning 4-domains, subfamily A, member 1): experiment (PMID 35279152)
